# FAD-AMP lyase (cyclizing) activity

Organism: Canis lupus familiaris
Source: Gene Ontology annotations
Aspect: molecular function
Evidence codes: IEA electronic annotation

Catalysis of the reaction: FAD = AMP + H+ + riboflavin cyclic-4',5'-phosphate.

Genes annotated directly (1):
- TKFC (triokinase and FMN cyclase): enables, IEA

Identifier: GO:0034012
Parent terms: is a cyclase activity; is a phosphorus-oxygen lyase activity
